# postalar bristle

Organism: Drosophila melanogaster
Source: Alliance of Genome Resources curated wild-type expression

The most posterior macrochaeta of the scutum, located laterally in two pairs, anterior and posterior.

Genes expressed here (1):
- mirr (mirror): (third instar larval stage, northern) PMID:9477320; (third instar larval stage, in situ reporter) PMID:9477320

Identifier: FBbt:00004309
Synonyms: postalar seta
Parent terms: is a macrochaeta; is a adult thoracic mechanosensory chaeta; is a bristle of mesothoracic tergum; part of scutum
